microRNA set: peptidyl-threonine phosphorylation (GO:0018107)
Species: Rattus norvegicus
Database: miEAA, GO Annotations indirect mature

microRNAs (15):
rno-miR-382-5p, rno-miR-187-3p, rno-miR-16-5p, rno-miR-34a-5p, rno-miR-350, rno-miR-15b-5p, rno-miR-30a-5p, rno-miR-290, rno-miR-1-3p, rno-miR-30b-5p, rno-miR-133a-5p, rno-miR-19b-3p, rno-miR-30c-5p, rno-miR-130a-3p, rno-miR-30e-5p
